GO term: arsenite transport
Species: Escherichia coli K-12
Database: Gene Ontology annotations
Description: The directed movement of arsenite into, out of or within a cell, or between cells, by means of some agent such as a transporter or pore.
Identifier: GO:0015700
Parent terms: is a transport
Child terms with annotated genes: arsenate ion transmembrane transport (1)
Aspect: biological process
Evidence codes: IBA biological aspect of ancestor; IDA direct assay; IEA electronic annotation

Genes annotated directly (1):
- arsB (arsenite/antimonite:H(+) antiporter): acts upstream of or within, IDA PMID:14970228 | involved in, IEA; IBA

Further genes annotated to more specific terms (1):
pitA
